# GAUGUCC

Organism: Rattus norvegicus
Source: miEAA, miRBase Seed family mature

microRNAs (1):
rno-miR-219b
